blepharophimosis-impaired intellectual development syndrome
Drosophila melanogaster, Alliance of Genome Resources disease annotations

A syndrome that is characterized by a distinct facial appearance with blepharophimosis and global development delay and that has material basis in heterozygous mutation in the SMARCA2 gene on chromosome 9p24.

Identifier: DOID:0081442
Synonyms: BIS; SMARCA2-related blepharophimosis-intellectual disability syndrome
Parent terms: is a autosomal dominant disease; is a blepharophimosis; is a intellectual disability; is a syndrome
Evidence codes: IEA electronic annotation

Associated genes (1):
- brm (brahma): implicated via orthology, IEA based on SMARCA2 (Hsa)
